AJAP1
Homo sapiens, Harmonizome dataset Pathway Commons Protein-Protein Interactions

adherens junctions associated protein 1.  (NCBI Entrez Gene Database, 55966)

Link: http://www.ncbi.nlm.nih.gov/gene/55966
Set type: interacting protein
Association: protein-protein associations from low-throughput or high-throughput protein-protein interaction data
Measurement: association by data aggregation

Genes (312):
PFDN2 DIRAS2 OBSCN MAGEB10 NAIP DYNLRB1 GFPT1 AP4B1 MCM4 ARID5B CDC26 ABCB1 CDV3 PRR11 RALGAPA1 MAP3K1 SDF4 CDH1 CPSF2 RPS2 LIMS1 RRM1 DNAJB12 ZBTB18 MYO18A
SBNO2 SPATA31H1 SHE EPC1 LRP1B CYBA CENPV CACNA1G ITGAL DUSP15 TRAP1 UBA52 ETV3 RBM10 LOX CDC42EP1 SQOR MFHAS1 KANK2 SMARCA5 DDX24 RPRD2 MIB1 TUBA4A AGK
C4A PLA2G4A HOXA10 FZR1 TAF2 TMEM131L ACACB GABRR1 SH3RF1 CTBP1 TUFM BUB1 FASTKD1 POLG NCOR2 WIPF1 MRGBP FOSL2 ZNF586 KIF12 PSMC1 EHHADH SHANK2 PCBP2 ST6GALNAC6
UQCRFS1 EXOSC1 ARID4B ACTC1 MYO1D DENND3 RAB11FIP5 DYNC1LI1 HOXB5 SLC25A10 CFL1 POP4 KMT2A PSMA3 TNPO1 MUC3A H2AC4 CEP170 HSPB1 INSM1 NOMO2 QPCTL MATN4 SETX WDFY3
AGPAT1 POLR3A NFIL3 ARG1 PLOD2 KCNG3 CALCOCO2 PREX2 RBFOX2 CROCC MTRF1 CDK5RAP2 RUNX2 MAX PDS5B KIF20B FN1 ATP5F1C ERBIN TUBB3 CALD1 FAM117B ATP6V1D SACS ZC3H7B
H2BC14 ELFN1 NAV3 ZBTB40 IGF2BP2 H3-3A MAGI1 BRD10 LCN12 MAST4 KIAA0319 RBM39 NCOR1 TDG ZNF541 KLF10 PPP2R3B SIPA1L3 MIDEAS CBFB RPS27L SNRPF CTR9 CKAP4 RFX7
MRPL14 PRRC2A TEX2 CSF1 TRPM1 AIFM2 PGD SUCLG1 MRTFA FERMT3 LGALS1 RPL26L1 MUC5AC PPIP5K2 PDLIM4 MAP7D1 YAF2 HNRNPC DDX47 SDHA RPS16 OTUD4 RPP30 PADI2 FANCM
UBA1 FLNA ALPK3 OPHN1 ABCA1 SMTN PITX2 TENM2 LBX2 PALD1 CNOT11 ZFHX3 HSD17B4 TRABD2A USP10 SNX19 JUN BRWD1 ZNF703 TPH1 MAP3K5 KARS1 TRAK1 MYC SEC11C
HCFC2 ATM PHF6 CLSTN1 CCM2L TNS2 ZZEF1 XYLT1 IL16 H2AZ1 KALRN PTBP1 PLEKHH1 CFAP91 CNTN5 SMC6 PDHA2 LGALS7B RBFA NPC1L1 ANLN ADAMTS20 ACACA DENND6B BPTF
HIRA GSK3B GTF3C4 RRP1B FRMD6 RAG1 NPTX2 SYNE1 GPR158 TXN PHF20 ADNP ZNF106 ZNF354B PKM BAHCC1 MED12L CAVIN3 ZC3H18 TRRAP DDX51 MAP1A MCTP2 ETV6 NUP98
FOXC2 CHAF1B SAMD9L PPA2 PML RUNX1 RAD50 ERP44 TPP1 TNFRSF18 CNOT4 PRKAR1B SNRPD2 USP36 LUZP1 USP48 CTNNB1 AHNAK2 CSMD2 H1-1 UBTF EP400 DIP2B FRMPD4 SMYD4
DNAH8 DACT1 ABCA9 SUCLG2 MAP3K7 ARFGAP1 ABRA TBL2 PRG4 XKRX SGO2 MCF2L2 RPS21 IL1B FAF2 HADHB NRDC BICRA DPM1 IMMT PSMD2 CLEC11A CYP2U1 NPR1 SERPINH1
RIMS2 TMPRSS11A ATP5PO ZNF740 AHNAK DHX58 CEP55 TNR FZD10 TUBB6 GEMIN5 HK1
